Regulator (lncRNA or gene): LINC01287 (long independently transcribed non-coding RNA 1287)
Species: Homo sapiens
Database: LncTarD

Positively regulated targets (2):
- CCND1 (cyclin D1): Breast cancer, cell proliferation(+);cell metastasis(+);apoptosis process(-);WNT/beta-catenin signaling pathway(+); PMID 31173295
- MYC (MYC proto-oncogene, bHLH transcription factor): Breast cancer, cell proliferation(+);cell metastasis(+);apoptosis process(-);WNT/beta-catenin signaling pathway(+); PMID 31173295
